SPDL
Caenorhabditis elegans, WormBase anatomy annotations

Sensory neuron of copulatory spicle in male, cilliated, open to outside at tip of spicule

Identifier: WBbt:0004966
Parent terms: is a SPD; part of copulatory spicule left

Genes expressed here (8):
- egl-2 (Potassium voltage-gated channel protein eag): WBPaper00059520
- sra-1 (Serpentine receptor class alpha-1): WBPaper00002314
- lgc-35 (Gamma-aminobutyric acid receptor subunit beta): WBPaper00046442
- flp-3 (TPLGTMRF-amide): WBPaper00061871
- gpa-1 (Guanine nucleotide-binding protein alpha-1 subunit): WBPaper00003453; WBPaper00060815
- top-1 (DNA topoisomerase 1): WBPaper00040927
- sra-6 (Serpentine receptor class alpha-6): WBPaper00002314
- mab-3 (Protein male abnormal 3): uncertain, WBPaper00004324
